Organism: Homo sapiens
Source: Gene Ontology annotations
Aspect: biological process
Evidence codes: IMP mutant phenotype

Genes annotated directly (1):
- WRAP53 (WD repeat containing antisense to TP53): involved in, IMP PMID:19179534

GO term: telomere formation via telomerase
A cellular process that results in the formation of a telomere at a non-telomeric double-stranded DNA end that involves the activity of a telomerase enzyme.
Identifier: GO:0032203
Parent terms: is a telomere assembly
